# Uterine/Uterovaginal prolapse

Organism: Homo sapiens
Source: Enrichr library PheWeb 2019
Set type: genes mapped to variants associated with a trait
Resource: http://pheweb.sph.umich.edu/

Genes (23):
AC016251.1, ADAMTSL1, ADH1B, ADH7, API5, B3GALNT2, CCDC54, CLCN4, CNTN4, ERBB4, FBXO15, FSD1L, GABRB2, LANCL2, MTMR3, SLC15A4, SOX17, SPTBN4, TMEM38B, TTC17, VGLL4, VOPP1, WWOX
